Compound: 5-(N-METHYL-N-ISOBUTYL)AMILORIDE
Species: Homo sapiens
Database: DGIdb

Targets (4):
- CYP1A2 (cytochrome P450 family 1 subfamily A member 2): DTC
- CYP2D6 (cytochrome P450 family 2 subfamily D member 6 (gene/pseudogene)): DTC
- KCNH2 (potassium voltage-gated channel subfamily H member 2): DTC
- MPHOSPH8 (M-phase phosphoprotein 8): DTC
